Compound: PD233392
Species: Homo sapiens
Database: Probes & Drugs

Targets (4):
- TSHR (thyroid stimulating hormone receptor): biochemical pActivity 4.8
- SMN1 (survival of motor neuron 1, telomeric): biochemical pActivity 6.3
- FFP: biochemical pActivity 4.1
- POLB (DNA polymerase beta): biochemical pActivity 6.6
